Organism: Homo sapiens
Source: DGIdb

Targets (5):
- APBA1 (amyloid beta precursor protein binding family A member 1): DTC
- BRCA1 (BRCA1 DNA repair associated): DTC
- CACNA1B (calcium voltage-gated channel subunit alpha1 B): DTC
- KDM4A (lysine demethylase 4A): DTC
- RECQL (RecQ like helicase): DTC

Compound: TCMDC-125221
